Transcription factor: srp (serpent)
Species: Drosophila melanogaster
Database: TFLink, small- and large-scale evidence

Targets (10):
- Adh (Alcohol dehydrogenase)
- Adhr (Adh-related)
- CecA1 (Cecropin A1)
- eater (eater)
- Fbp1 (Fat body protein 1)
- Hand (hand)
- lz (lozenge)
- Mtk (Metchnikowin)
- ush (u-shaped)
- Yp1 (Yolk protein 1)
